# neural tube closure

Organism: Gallus gallus
Source: Gene Ontology annotations
Aspect: biological process
Evidence codes: IBA biological aspect of ancestor; IEA electronic annotation; ISS sequence or structural similarity

The last step in the formation of the neural tube, where the paired neural folds are brought together and fuse at the dorsal midline.

Genes annotated directly (3):
- PHACTR4 (phosphatase and actin regulator 4): involved in, IEA; ISS
- PRICKLE1 (prickle planar cell polarity protein 1): involved in, IBA; IEA
- VASP (vasodilator-stimulated phosphoprotein): involved in, IBA

Genes annotated directly: involved in, IEA (12):
MTHFD1L, PLXNB2, LRP2, RALA, A0A8V0XTP1, MTHFD1, DEAF1, LOC107049953, SCRIB, GRHL3, TRAF6, TGFB2

Further genes annotated to more specific terms (1):
KDM2B

Identifier: GO:0001843
Parent terms: is a tube closure; part of primary neural tube formation
Child terms with annotated genes: initiation of neural tube closure (1)
